Set: rna phosphodiester bond hydrolysis, endonucleolytic
Species: Homo sapiens
Database: Harmonizome dataset GO Biological Process Annotations
Description: The chemical reactions and pathways involving the hydrolysis of internal 3',5'-phosphodiester bonds in one or two strands of ribonucleotides. (Gene Ontology, GO_0090502)
Link: http://amigo.geneontology.org/amigo/term/GO:0090502
Set type: biological process
Association: gene-biological process associations from curated gene annotations
Measurement: association by literature curation

Genes (47):
- AGO2 (argonaute RISC catalytic component 2)
- APEX1 (apurinic/apyrimidinic endodeoxyribonuclease 1)
- BOP1 (BOP1 ribosomal biogenesis factor)
- CPSF3 (cleavage and polyadenylation specific factor 3)
- DBR1 (debranching RNA lariats 1)
- DGCR8 (DGCR8 microprocessor complex subunit)
- DICER1 (dicer 1, ribonuclease III)
- DROSHA (drosha ribonuclease III)
- ELAC1 (elaC ribonuclease Z 1)
- ELAC2 (elaC ribonuclease Z 2)
- ENDOU (endonuclease, poly(U) specific)
- ENDOV (endonuclease V)
- ERN1 (endoplasmic reticulum to nucleus signaling 1)
- EXO1 (exonuclease 1)
- FEN1 (flap structure-specific endonuclease 1)
- MRPL44 (mitochondrial ribosomal protein L44)
- NOL9 (nucleolar protein 9)
- NOP14 (NOP14 nucleolar protein)
- POP1 (POP1 ribonuclease P/MRP subunit)
- POP4 (POP4 ribonuclease P/MRP subunit)
- POP5 (POP5 ribonuclease P/MRP subunit)
- POP7 (POP7 ribonuclease P/MRP subunit)
- RCL1 (RNA terminal phosphate cyclase like 1)
- RNASE1 (ribonuclease A family member 1, pancreatic)
- RNASE2 (ribonuclease A family member 2)
- RNASE4 (ribonuclease A family member 4)
- RNASE8 (ribonuclease A family member 8)
- RNASEH1 (ribonuclease H1)
- RNASEH2A (ribonuclease H2 subunit A)
- RNASEH2B (ribonuclease H2 subunit B)
- RNASEK (ribonuclease K)
- RNASEL (ribonuclease L)
- RNASET2 (ribonuclease T2)
- RPP21 (ribonuclease P subunit p21)
- RPP25 (ribonuclease P/MRP subunit p25)
- RPP30 (ribonuclease P/MRP subunit p30)
- RPP38 (ribonuclease P/MRP subunit p38)
- RPP40 (ribonuclease P/MRP subunit p40)
- RPS21 (ribosomal protein S21)
- RPSA (ribosomal protein SA)
- SMG6 (SMG6 nonsense mediated mRNA decay factor)
- TSEN15 (tRNA splicing endonuclease subunit 15)
- TSEN2 (tRNA splicing endonuclease subunit 2)
- TSEN34 (tRNA splicing endonuclease subunit 34)
- TSN (translin)
- TSNAX (translin associated factor X)
- UTP20 (UTP20 small subunit processome component)
